Organism: Homo sapiens
Source: Harmonizome dataset GWASdb SNP-Disease Associations
Set type: disease
Association: gene-disease associations by manual GWAS curation
Measurement: genetic association by data aggregation from genome-wide association and other genetic association studies

Genes (29):
- TRHR (thyrotropin releasing hormone receptor)
- SLC8A1 (solute carrier family 8 member A1)
- REDIC1 (regulator of DNA class I crossover intermediates 1)
- CHN2 (chimerin 2)
- KRT82 (keratin 82)
- SLC12A3 (solute carrier family 12 member 3)
- RBFOX1 (RNA binding fox-1 homolog 1)
- NUDCD1 (NudC domain containing 1)
- DLGAP1 (DLG associated protein 1)
- OFCC1 (orofacial cleft 1 candidate 1 (pseudogene))
- KRT84 (keratin 84)
- SLCO3A1 (solute carrier organic anion transporter family member 3A1)
- SLIT2 (slit guidance ligand 2)
- CSMD2 (CUB and Sushi multiple domains 2)
- TASP1 (taspase 1)
- NXPH1 (neurexophilin 1)
- DNAH9 (dynein axonemal heavy chain 9)
- OPCML (opioid binding protein/cell adhesion molecule like)
- OTOGL (otogelin like)
- NAALAD2 (N-acetylated alpha-linked acidic dipeptidase 2)
- F13A1 (coagulation factor XIII A chain)
- ATP10B (ATPase phospholipid transporting 10B (putative))
- DEXI (Dexi homolog)
- TANC1 (tetratricopeptide repeat, ankyrin repeat and coiled-coil containing 1)
- SAMD12 (sterile alpha motif domain containing 12)
- PBX1 (PBX homeobox 1)
- GDPD5 (glycerophosphodiester phosphodiesterase domain containing 5)
- THSD4 (thrombospondin type 1 domain containing 4)
- PCDH9 (protocadherin 9)

Gene set: muscular atrophy
Link: http://jjwanglab.org/gwasdb/gwasdb2/gwasdb2/go_trait/DOID:767
